negative regulation of t cell differentiation in thymus
Homo sapiens, Harmonizome dataset GO Biological Process Annotations

Any process that stops, prevents, or reduces the frequency, rate or extent of T cell differentiation in the thymus. (Gene Ontology, GO_0033085)

Link: http://amigo.geneontology.org/amigo/term/GO:0033085
Set type: biological process
Association: gene-biological process associations from curated gene annotations
Measurement: association by literature curation

Genes (7):
BMP4, ERBB2, FOXJ1, IHH, NFKBID, PTPN2, ZC3H8
